Set: telomere maintenance (GO:0000723)
Organism: Saccharomyces cerevisiae
Source: YeastEnrichr library GO Biological Process 2018
Set type: genes annotated to a Gene Ontology biological process

Genes (66):
- MRC1 (chromatin-modulating protein MRC1)
- SLX8 (SUMO-targeted ubiquitin ligase complex subunit SLX8)
- RFA1 (replication factor A subunit protein RFA1)
- STN1 (Stn1p)
- MRE11 (MRX complex nuclease subunit)
- TEL2 (Tel2p)
- SLX5 (SUMO-targeted ubiquitin ligase complex subunit SLX5)
- BUD32 (serine/threonine protein kinase BUD32)
- BRE2 (Bre2p)
- YRF1-5 (Y' element ATP-dependent helicase protein 1 copy 5)
- YKU80 (ATP-dependent DNA helicase YKU80)
- EXO1 (Rad2 family nuclease EXO1)
- BRE1 (E3 ubiquitin-protein ligase BRE1)
- DNA2 (bifunctional ATP-dependent DNA helicase/ssDNA endodeoxyribonuclease DNA2)
- SUA5 (threonylcarbamoyladenylate synthase)
- PIF1 (DNA helicase PIF1)
- PCC1 (chromatin DNA-binding EKC/KEOPS complex subunit PCC1)
- IES4 (Ies4p)
- RAD59 (Rad59p)
- GBP2 (single-stranded telomeric DNA-binding/mRNA-binding protein)
- YRF1-3 (Y' element ATP-dependent helicase protein 1 copy 3)
- TEN1 (Ten1p)
- RAD6 (E2 ubiquitin-conjugating protein RAD6)
- KAE1 (tRNA N6-adenosine threonylcarbamoyltransferase)
- RAD57 (putative DNA-dependent ATPase RAD57)
- HSC82 (Hsp90 family chaperone HSC82)
- RFA3 (Rfa3p)
- CDC13 (telomere-binding protein CDC13)
- THP2 (Thp2p)
- RAD50 (MRX complex DNA-binding subunit)
- IES5 (Ies5p)
- IES3 (Ies3p)
- TEL1 (DNA-binding protein kinase TEL1)
- SWD2 (WD-repeat containing protein SWD2)
- RAD51 (recombinase RAD51)
- SWD1 (COMPASS subunit protein SWD1)
- YRF1-6 (Y' element ATP-dependent helicase protein 1 copy 6)
- YKU70 (ATP-dependent DNA helicase YKU70)
- GON7 (chromatin DNA-binding EKC/KEOPS complex subunit GON7)
- PBP2 (telomere maintenance protein PBP2)
- POL12 (DNA-directed DNA polymerase alpha subunit POL12)
- RAD52 (recombinase RAD52)
- RAD54 (DNA-dependent ATPase RAD54)
- EST1 (Est1p)
- MEC1 (protein kinase MEC1)
- SAE2 (ssDNA endodeoxyribonuclease SAE2)
- TBF1 (Tbf1p)
- RIF1 (DNA-binding protein RIF1)
- STM1 (Stm1p)
- CGI121 (Cgi121p)
- SGS1 (ATP-dependent DNA helicase SGS1)
- XRS2 (Xrs2p)
- DEF1 (DNA damage-responsive RNA polymerase-degradation factor DEF1)
- RAP1 (DNA-binding transcription factor RAP1)
- YRF1-1 (Y' element ATP-dependent helicase protein 1 copy 1)
- RIF2 (Rif2p)
- SET1 (histone methyltransferase SET1)
- HEK2 (Hek2p)
- ELG1 (Elg1p)
- RFA2 (Rfa2p)
- YRF1-7 (Y' element ATP-dependent helicase protein 1 copy 7)
- YRF1-4 (Y' element ATP-dependent helicase protein 1 copy 4)
- SWD3 (Swd3p)
- MEC3 (Mec3p)
- YRF1-2 (Y' element ATP-dependent helicase protein 1 copy 2)
- INO80 (chromatin-remodeling ATPase INO80)
